resistance to chemicals: normal (sodium orthovanadate)
Candida albicans SC5314, Candida Genome Database phenotype annotations

Parent terms: is a resistance to chemicals: normal

Genes whose perturbation gives this phenotype (1):
- PMT6 (dolichyl-phosphate-mannose-protein mannosyltransferase): null, homozygous diploid, classical genetics PMID:10809683
